GO term: leukocyte activation involved in immune response
Species: Danio rerio
Database: Gene Ontology annotations
Description: A change in morphology and behavior of a leukocyte resulting from exposure to a specific antigen, mitogen, cytokine, cellular ligand, or soluble factor, leading to the initiation or perpetuation of an immune response.
Identifier: GO:0002366
Parent terms: is a cell activation involved in immune response; is a leukocyte activation
Child terms with annotated genes: myeloid cell activation involved in immune response (10); macrophage activation involved in immune response (5); lymphocyte activation involved in immune response (11)
Aspect: biological process
Evidence codes: IEA electronic annotation

Genes annotated directly (2):
- cracr2aa (calcium release activated channel regulator 2Aa): involved in, IEA
- cracr2ab (calcium release activated channel regulator 2Ab): involved in, IEA

Further genes annotated to more specific terms (21):
- batf (basic leucine zipper ATF-like transcription factor)
- cd209 (CD209 molecule)
- cd83 (CD83 molecule)
- cd86 (CD86 molecule)
- clnk (cytokine-dependent hematopoietic cell linker)
- cxcr3.2 (C-X-C motif chemokine receptor 3, tandem duplicate 2)
- fpr1 (formyl peptide receptor 1)
- gpr183a (G protein-coupled receptor 183a)
- gpr183b (G protein-coupled receptor 183b)
- ifnphi3 (interferon phi 3)
- myd88 (MYD88 innate immune signal transduction adaptor)
- plxna1a (plexin A1a)
- ptena (phosphatase and tensin homolog A)
- ptenb (phosphatase and tensin homolog B)
- rnf168 (ring finger protein 168)
- rnf8 (ring finger protein 8, E3 ubiquitin protein ligase)
- sanbr (SANT and BTB domain regulator of CSR)
- sbno2a (strawberry notch homolog 2a)
- sbno2b (strawberry notch homolog 2b)
- spi1b (Spi-1 proto-oncogene b)
- syk (spleen tyrosine kinase)
